PMC4102598-ppat.1004274.s014.xlsx-Up- Or Down-regulated Gene IDs-Unnamed 5
Homo sapiens, Enrichr library Rummagene signatures

Study: PMC4102598
Set type: gene sets mined from supplementary tables of open-access papers
Resource: https://rummagene.com/

Labelled up (165):
ABHD16B, ADORA2B, APOL1, APOL2, ATF3, ATP5F1D, ATP5ME, ATP6V0B, AURKAIP1, BAD, BBC3, BCL2L2, BRI3, BRMS1, BSCL2, CCL20, CCN1, CDC34, CEBPB, CHTF8, COPE, COPS9, CSF1, CST3, CYBA,
CYP51A1, DERPC, DNAJB2, DPM2, DPM3, DUSP5, EEF1D, EPSTI1, EXOSC4, FAM174C, FIS1, FOSL1, FST, G0S2, GADD45GIP1, GDF15, GET4, GSTP1, H2AC18, H2AC19, HCFC1R1, HERPUD1, HMOX1, HRAS, HSPA1A,
IER3, IFI27, IFI27L1, IFI27L2, IFI35, IFI44, IFI44L, IFIT1, IFIT1B, IFIT3, IFITM2, IFITM3, IGFN1, IL11, IL4I1, IL6, IRF9, ISG15, KDM1B, LRMDA, LSM10, LY6E, MAPRE2, MCRIP1, METTL26,
MICOS13, MLKL, MPST, MRPL23, MRPL27, MRPL52, MRPL54, MRPL55, MT1X, MT2A, MVD, MYG1, MZT2A, MZT2B, NAPRT, NAXE, NCOR1, NDUFB11, NDUFB7, NDUFS8, NENF, NFKB2, NOSIP, OAS1, OAS3,
OASL, OGFR, P2RX5, PAM16, PARP12, PARP14, PARP9, PIM3, PLAUR, PLSCR1, PML, POLR2L, PPP1R13L, PSMB10, PSMB6, PSME2, PSMG3, PTMS, RAB13, RABAC1, RCE1, RELB, RETREG3, RP9, RPL13,
RPLP2, RPS19, RPS19BP1, RPS21, RPUSD1, S100A13, SAA1, SAA2, SAMHD1, SCG5, SDF2L1, SFXN5, SHFL, SIVA1, SLCO4A1, SLX1A, SLX1B, SOCS3, SOD2, SP110, SPHK1, SUPT6H, TACC3, TFPT, TIMM13,
TM4SF1, TMEM160, TMEM219, TNIP1, TPRA1, TRAPPC5, UBE2L6, UBE2S, UBL5, UPP1, WDR13, WDR70, WDR74, ZC3HAV1, ZFAND2A
